Gene list: GOBP_MUSCLE_STRUCTURE_DEVELOPMENT
Species: Homo sapiens
Database: MSigDB 2026.2.Hs, GO biological process
Description: muscle structure development
Exact source: GO:0061061

Members (560):
FGFR2 PPP3CA RPL39 MYBPC2 MIR206 MIR221 PDLIM2 MYOM3 RPL11 NINJ1 KAT5 JAG1 BMPR1A SORT1 MIR23A SIX1 NPPA RPL23A FLNC RPL31 PTGFRN HDAC4 SKI ZNHIT1 NOG
ADGRB1 TAGLN GREM1 KAT2A PPARD CXADR LMOD2 SYNPO2L PTBP1 RPLP1 APLNR ACTN3 KLHL40 MYH3 EMD PDLIM4 KRT8 ANKRD1 AKIRIN2 BASP1 HAND1 FRS2 TNNT2 LAMB2 RPL6
TBX18 ASB2 ISL1 HOXA2 ACTL6B EHD2 BIN1 FBXO40 DAG1 PRKD1 SMARCD3 EREG MYLK3 CTH MTLN RPL30 ADAM12 FHL2 RPL9 HEY2 ALPK2 NKX2-6 RBPMS2 RPL4 TBX1
HDAC5 ITGA8 CDK9 MIR19B1 ADPRHL1 LBX2 ITGA7 RPL12 DLL4 MIR140 FLII CCN3 G6PD DOCK2 SMYD1 MEGF10 PKP2 VPS54 BHLHA15 FER1L5 TGFBR3 MYL2 CAV2 SFMBT1 SGCE
DSP PBRM1 ID3 LMOD3 RPL17 ACTN2 KAT8 ZBTB18 ACTB CFLAR PPP3CB SOSTDC1 AKIRIN1 PRICKLE4 SORBS2 MIR19A CD81 ITGA11 TMOD3 FZD7 CASP7 WNT3A RPL10 ACTA1 NRG1
SMARCC1 SMARCD2 ASS1 SMARCB1 ID2 RPL13 BDNF RPL5 NFATC1 BMP4 DISP1 SELENON COL6A3 FGF3 MIR22 PRICKLE1 CTNNB1 MYOM2 TCF23 SOX6 SUPT6H CHRNB1 RPL27 FOXP1 ANK2
FLOT2 IFRD1 MAPK14 RPL13A ZFPM2 DDIT3 RPL37 ZFPM1 TTN SGCZ MYORG S1PR1 POU4F1 MSTN MEF2B RYR2 SMARCC2 RPLP0 MIR424 SKIL MIR199B RPL27A CHUK MYOZ3 LRRC8A
MYF5 RPL28 HINFP UQCC2 POPDC3 MIR125B1 FOXP2 EGR3 RANBP3L RPL38 MEF2D ERVFRD-1 MYOM1 TCAP FXR1 PLEC GATA6 MIR208A GSK3B COL3A1 UBA52 SOX9 TGFB1 OR10J5 EPHB1
BHLHE41 MYEF2 HIF1AN LMOD1 RPL34 MYMX TBXT TNNT1 PLCB1 SIX4 VRK3 COPRS MYH14 SOX15 CHD2 ACTC1 RPL10A ARRB2 TIFAB MIR143 MIR222 OBSCN MYLK WNT5B LRRC10
RPL35 EDNRA RBPJ MYBPC1 TBX3 DOCK1 TWIST1 MYOCD FHL1 WT1 EEF2 MRTFB NEURL1 FGF9 CSRP3 VEGFA RPL23 TCF12 DKK1 AKAP6 RPL19 ZBTB42 NR1D2 SYNE1 RPL36A
TBX2 SIK1 MIR499A SMTN IGF1 FOXO4 LAMC1 TNNI3 RPL21 RTL1 PHF10 MYH11 LAMA1 PRDM16 FER1L6 DMD AKAP13 EDNRB EHD1 LAMA2 RGS4 SOX8 RBM4 TMOD1 MYL3
MRTFA UTRN MYH7 ACTL6A HDGFL2 POPDC1 NEUROG1 YY1 MEF2A MEIS1 RPL32 DES CAMK1 IGSF8 ADM HES1 DUSP29 KY SRA1 CTDP1 TNNC1 LARGE1 GLMN ALPK3 SIRT6
CASP3 FOXH1 CEACAM5 NOTCH1 RPL29 ARID2 CASQ2 PLEKHO1 ANKRD2 SIRT2 MAML1 MIR133A1 LDB3 ARID1B DDX5 MIR100 PDLIM5 KLHL41 SHOX2 MYPN PIEZO1 MYOD1 PGM5 KDM1A SIRT1
SMARCA4 MYL6B ENG CCNT2 CASQ1 ZFHX3 TNNT3 TMOD4 QKI TCF7L2 USP19 MIR34A CBY1 SEMA4C MYLK2 MIR24-1 MYH6 IRX3 MMP14 BMAL1 PDCD4 ADAMTS5 ADGRB3 CSRP1 CAPN3
NID1 MCUB KRT19 DNMT1 MIR590 CDK1 RBM24 EID2B ACVR1 SVIL GPER1 NOS1 RGS2 NKD1 SMAD7 SLC8A1 RPL35A DOCK5 ACTN4 MAPK12 SMARCA2 ITGB1 DMPK DLL1 NKX2-5
FHL3 MTPN FBXO22 BOC SOD2 ATP11A XIRP1 BMP2 CACYBP CACNA1H FHOD3 RCAN1 MYBPH MIR145 MAP3K5 TEAD4 IGFBP3 KDM6B BTG1 NPHS1 MIR195 SMARCD1 REST XBP1 TCF21
FGF8 MYH15 RPL18 PAK1 COL6A1 PPARA EFNB2 ADAMTS15 SCUBE2 NEBL RPL7 SOX4 RPL7A LAMB1 CYP26B1 MSC TRIP4 PLEKHM3 PDLIM1 RPLP2 NFATC2 GATA4 HBEGF SMARCE1 CCNB1
SGCA MUSTN1 MIR200B EPAS1 POU6F1 TBX5 MYOZ1 ZBED6 MYOZ2 XKR8 MECP2 MESP1 RORA SDC1 RPL37A HDAC9 RPL3L DPF3 OBSL1 RPL8 TBX20 CD9 EGR2 ARID1A MYOG
RPL14 NOTCH4 PDLIM3 CAPN2 BORCS8-MEF2B SCUBE1 LMNA PAX7 TMEM119 CHRND MED1 CALR LEMD2 KIT OLFM2 TMEM182 HEY1 DDX17 CAV3 SHH SRF VAMP5 TMOD2 MIR1-1 ITGB1BP2
PDLIM7 PROX1 MIR133B SPEG ACTN1 TRIM72 POPDC2 RPL15 MKX MYMK SCN11A PIAS1 RPL24 TOMM70 CXCL10 ZFP36L1 CTF1 RAMP2 S100B PDGFB CHRNA1 SMAD4 MIR199A1 JPH2 RB1
RPL41 MIR15B MDM2 SGCD WDR1 MYL11 CAV1 SGCG MYL6 TGFB2 FOXL2 AVPR1A LRP2 MEF2C IGF2 BRD7 MBNL1 MIR21 NEURL2 STRA6 GPC1 MYBPC3 CNTNAP1 TPM1 PPP2R3A
CD53 NACA RIPOR2 FKTN MYL9 TGFBR1 CARMN EFEMP2 NRAP FKBP1A SGCB KCNH1 EDN1 DCANP1 SCUBE3 NOTCH2 RYR1 MYF6 PDGFRA MIR26A1 NFATC3 PDGFRB BMP10 MAPK11 EVC
MIR18A ERVW-1 MIR204 RPL18A NEB GSK3A RPL36 CHODL SCGB3A1 CSRP2
